CHIME syndrome
Drosophila melanogaster, Alliance of Genome Resources disease annotations

A syndrome characterized by colobomas, congenital heart defects, migratory ichthyosiform dermatosis, intellectual disability, and ear anomalies that has material basis in homozygous or compound heterozygous mutation in the PIGL gene on chromosome 17p11.2.

Identifier: DOID:0112152
Synonyms: CHIME; coloboma, congenital heart disease, ichthyosiform dermatosis, impaired intellectual development, and ear anomalies syndrome; coloboma, congenital heart disease, ichthyosiform dermatosis, intellectual disability, and ear anomalies (CHIME) syndrome; coloboma-congenital heart disease-ichthyosiform dermatosis-intellectual disability-ear anomalies syndrome; coloboma, congenital heart disease, ichthyosiform dermatosis, mental retardation, and ear anomalies syndrome; congenital disorder of glycosylation due to PIGL deficiency
Parent terms: is a autosomal recessive disease; is a intellectual disability; is a coloboma; is a congenital heart disease; is a ichthyosis; is a Neurocutaneous Syndromes; is a Conductive Hearing Loss
Evidence codes: IEA electronic annotation

Associated genes (1):
- PIG-L (Phosphatidylinositol glycan anchor biosynthesis class L): implicated via orthology, IEA based on PIGL (Hsa)
